Organism: Homo sapiens
Source: Human Phenotype Ontology gene annotations

Genes with this phenotype in their diseases (1):
- PIGN (phosphatidylinositol glycan anchor biosynthesis class N): Multiple congenital anomalies-hypotonia-seizures syndrome (ORPHA:280633, occasional)

Phenotype: Rectovestibular fistula
A congenital malformation characterized by an abnormal connection (fistula) between the rectum and the vulval vestibule, at the lower aspect of the vaginal opening.
Identifier: HP:0025025
Synonyms: Vestibular fistula
Parent terms: is a Rectal fistula
